# PMC5852611 F1

Organism: Homo sapiens
Source: Enrichr library PFOCR Pathways 2023
Set type: genes read from a pathway figure of a published paper
Resource: https://pfocr.wikipathways.org/

Genes (9):
MFF, UCP2, SUMO3, SUMO1, CDK1, SENP3, SENP5, GDAP1, INF2

Study: PMC5852611
